Organism: Homo sapiens
Source: Harmonizome dataset GO Biological Process Annotations
Set type: biological process
Association: gene-biological process associations from curated gene annotations
Measurement: association by literature curation

Genes (35):
TOMM22 PEX2 TIMM9 PEX14 RTN2 NDUFA13 C2CD5 PAM16 RAB8B PEX7 TIMM44 TIMM22 SEC63 SAMM50 ZFAND2B PEX6 TIMM21 LONP2 DNLZ SRP54 HSPA4 PEX26 HSP90AA1 PEX16 PEX5L
PEX3 PEX1 PEX12 CHCHD4 PEX10 TOMM7 AKT2 PEX19 TIMM10 PEX5

Gene set: intracellular protein transmembrane transport
The directed movement of proteins in a cell, from one side of a membrane to another by means of some agent such as a transporter or pore. (Gene Ontology, GO_0065002)
Link: http://amigo.geneontology.org/amigo/term/GO:0065002
